# RFX2 (regulatory factor X2)

Organism: Homo sapiens
Source: TFLink, small- and large-scale evidence

Targets (2621):
AAAS AAGAB AANAT AARSD1 AASDH AATF ABCB8 ABCB9 ABHD10 ABHD2 ABI2 ABITRAM ACAD10 ACAD11 ACAP2 ACD ACLY ACO2 ACOT13 ACOT8 ACOX3 ACP2 ACSS2 ACTG1 ACTR1A
ACTR1B ACTR6 ACYP1 ADAP1 ADAT2 ADAT3 ADGB ADGRA1 ADGRE5 ADGRV1 ADISSP ADK AFG1L AFMID AGBL2 AGBL3 AGBL4 AGFG2 AGPAT1 AGPAT5 AGR3 AGTPBP1 AGTRAP AHCYL2 AHI1
AIFM1 AIRIM AK2 AK6 AK7 AK9 AKAP1 AKAP11 AKAP13 AKIRIN1 AKR7A2 AKTIP ALDH1A2 ALDOA ALG11 ALG5 ALKBH4 ALKBH5 ALMS1 ALS2 AMN AMPD2 AMZ2 ANAPC2 ANAPC5
ANGEL1 ANKEF1 ANKFY1 ANKH ANKIB1 ANKMY2 ANKRA2 ANKRD11 ANKRD13D ANKRD18A ANKRD40CL ANKRD42 ANKRD52 ANKRD54 ANKS1A ANKS3 ANO3 ANP32A ANXA1 ANXA13 ANXA2R AOPEP AP1AR AP1M1 AP1S1
AP2A1 AP2S1 AP3D1 AP3M2 AP3S2 AP4E1 AP4M1 APC APC2 APLP1 APOO APTX AQP6 AREG ARF3 ARF4 ARF6 ARFGAP1 ARFIP1 ARFIP2 ARG2 ARHGAP19 ARHGAP33 ARHGDIA ARHGEF26
ARHGEF37 ARHGEF40 ARID1A ARID4A ARID4B ARL13B ARL14 ARL16 ARL2BP ARL3 ARL4A ARL6 ARL6IP1 ARL6IP4 ARMC10 ARMC2 ARMC9 ARMH1 ARMH4 ARPC2 ARPC5 ARRDC3 ARRDC4 ART5 ASB7
ASPDH ASTE1 ATAD3A ATAD3B ATAT1 ATF6B ATG101 ATG16L2 ATG3 ATG4C ATG5 ATOSA ATP13A1 ATP1A1 ATP23 ATP2B4 ATP5F1A ATP5MC3 ATP5ME ATP5MF ATP5MF-PTCD1 ATP6V0E1 ATP6V1D ATP7B ATR
ATXN7L3B AURKA AXDND1 AZIN2 B4GALNT3 B9D1 B9D2 BABAM2 BAD BAIAP2L1 BAIAP3 BANF1 BATF3 BAX BAZ2A BBC3 BBIP1 BBOF1 BBS1 BBS12 BBS2 BBS4 BBS5 BBS7 BBS9
BCL2L1 BCO2 BCOR BDP1 BET1L BFSP1 BICDL1 BIN3 BIRC6 BKGD BLCAP BLOC1S1 BLZF1 BMF BMI1 BNIP2 BOLA1 BORA BORCS7 BPHL BRAF BRAP BRCA1 BRD3OS BRMS1
BRSK1 BRWD3 BSCL2 BSG BSN BTBD1 BTBD19 BTBD3 BTBD9 BTC BTD BTRC BUB1B BUD31 BZW2 C10orf143 C11orf52 C11orf65 C12orf76 C16orf46 C16orf86 C17orf100 C18orf32 C19orf25 C19orf38
C19orf44 C19orf53 C1orf105 C1orf159 C1orf21 C1orf210 C1orf53 C1orf87 C1QTNF2 C20orf96 C22orf23 C2CD3 C2CD4A C2CD5 C2orf15 C2orf81 C2orf92 C5AR1 C5orf15 C6orf120 C6orf52 C6orf89 C7orf57 C8orf76 C9orf43
C9orf72 CABCOCO1 CABIN1 CACNA2D4 CACUL1 CACYBP CALM1 CALM2 CALM3 CALML4 CALR3 CAMK2A CAMKMT CAND1 CANX CAPS2 CARD8 CARS1 CARS2 CASP8 CASP9 CAST CAT CATSPERB CATSPERG
CBLB CBX5 CBX6 CBX8 CBY1 CCAR2 CCDC107 CCDC110 CCDC121 CCDC126 CCDC146 CCDC148 CCDC157 CCDC159 CCDC160 CCDC171 CCDC175 CCDC18 CCDC180 CCDC184 CCDC191 CCDC24 CCDC28A CCDC28A-AS1 CCDC30
CCDC32 CCDC34 CCDC40 CCDC57 CCDC59 CCDC60 CCDC66 CCDC74A CCDC74B CCDC83 CCDC86 CCDC87 CCDC91 CCDC92 CCN3 CCNB1 CCNG2 CCNL1 CCNL2 CCNO CCP110 CCPG1 CCS CCT2 CCT6A
CD68 CDADC1 CDAN1 CDC14A CDC16 CDC37 CDC42SE1 CDH22 CDIPT CDK10 CDK19 CDK20 CDK2AP2 CDK4 CDK5 CDK7 CDK9 CDKL1 CDKL2 CDKL3 CDKL5 CDKN2A CDKN2C CDKN2D CDON
CDS2 CEACAM21 CEACAM7 CEBPB CELF3 CELF6 CENATAC CENPF CENPH CENPS CENPS-CORT CENPU CEP104 CEP112 CEP120 CEP126 CEP128 CEP131 CEP135 CEP152 CEP162 CEP164 CEP170 CEP19 CEP290
CEP41 CEP43 CEP68 CEP89 CERS5 CERT1 CETN2 CFAP119 CFAP126 CFAP144 CFAP157 CFAP184 CFAP20 CFAP206 CFAP20DC CFAP210 CFAP221 CFAP251 CFAP263 CFAP276 CFAP298 CFAP298-TCP10L CFAP299 CFAP300 CFAP36
CFAP418 CFAP43 CFAP45 CFAP46 CFAP47 CFAP52 CFAP53 CFAP54 CFAP57 CFAP58 CFAP61 CFAP65 CFAP68 CFAP69 CFAP70 CFAP73 CFAP92 CFAP95 CFAP96 CFAP97 CFAP97D1 CFAP99 CFL1 CGGBP1 CHAC1
CHCHD3 CHCHD4 CHCHD5 CHCT1 CHD2 CHD4 CHD5 CHERP CHIC2 CHID1 CHLSN CHMP1A CHMP4B CHMP4C CHN1 CHPF2 CHRAC1 CHURC1 CHURC1-FNTB CIAO3 CIAPIN1 CIB1 CIBAR1 CIMAP3 CIMIP2C
CIMIP5 CIMIP6 CINP CIPC CIRBP CITED2 CKS1B CKS2 CLASP1 CLBA1 CLCN3 CLCN6 CLHC1 CLIC1 CLINT1 CLK2 CLN6 CLPTM1 CLPTM1L CLRN3 CLSTN1 CLU CMTR2 CNDP2 CNEP1R1
CNGA4 CNIH2 CNNM4 CNOT10 CNOT12 CNOT3 CNOT6 CNOT8 CNPY2 CNPY4 CNTRL COASY COG7 COG8 COL4A2 COMMD8 COPA COPB2 COPS2 COPS3 COPS5 COPS8 COPZ1 COQ10A COQ4
COQ6 COQ8B COQ9 CORO1C COX11 COX15 COX19 COX4I1 COX7C CPD CPEB2 CPLANE2 CRACDL CREB1 CREM CRIP2 CRIPAK CRIPT CRK CRLS1 CRNKL1 CRYZL1 CSNK1A1 CSNK1D CSNK1G1
CSNK1G2 CSPP1 CSTF1 CSTF2 CSTF2T CSTPP1 CTDSP2 CTNNA2 CTNNBL1 CTSL CTU1 CTXN1 CUEDC1 CUTC CWC25 CWF19L2 CXADR CXXC1 CYB561 CYB5B CYB5D1 CYB5D2 CYC1 CYCS CYP39A1
CYP46A1 CYSTM1 CYTH2 CZIB DAD1 DAG1 DAGLA DALRD3 DAZAP2 DBF4 DBF4B DCAF12 DCAF13 DCAF15 DCAF16 DCAF5 DCAF6 DCAF7 DCAF8 DCDC2B DCP1A DCP1B DCPH1 DCTN3 DCTN4
DCUN1D3 DCUN1D4 DDAH2 DDI2 DDR1 DDX31 DDX3X DDX3Y DDX41 DDX5 DDX54 DDX59 DEDD2 DENND2A DENND4A DENND6B DENR DEPDC1 DERL1 DERL3 DEUP1 DEXI DFFB DGKA DGUOK
DHODH DHX16 DHX32 DHX57 DHX9 DIAPH1 DIPK2A DIS3 DIS3L2 DIXDC1 DKKL1 DLAT DLD DLEC1 DLG4 DLGAP5 DLL1 DLX2 DMWD DMXL2 DNAAF1 DNAAF11 DNAAF19 DNAAF2 DNAAF3
DNAAF4 DNAAF5 DNAAF6 DNAAF8 DNAH12 DNAH2 DNAH6 DNAH7 DNAH9 DNAI1 DNAI3 DNAI4 DNAI7 DNAJA1 DNAJB1 DNAJB13 DNAJB2 DNAJB4 DNAJC1 DNAJC10 DNAJC16 DNAJC19 DNAJC24 DNAJC25 DNAJC25-GNG10
DNAJC27 DNAJC7 DNAL1 DNAL4 DNALI1 DNER DNTTIP1 DOHH DOP1A DPAGT1 DPCD DPF1 DPH3 DPM1 DPY19L1 DRC10 DRC2 DRC3 DRC4 DRC5 DRC7 DRC9 DRG2 DSE DSTN
DTL DTWD1 DTWD2 DUSP10 DUSP18 DUSP19 DUSP3 DUSP6 DXO DYNC2H1 DYNC2I1 DYNC2I2 DYNC2LI1 DYNLL1 DYNLRB2 DYNLT1 DYNLT2B DYNLT4 DYRK1A DYRK2 DYRK3 DYRK4 DZANK1 E2F3 E2F5
E2F8 E4F1 EAF2 EARS2 EBNA1BP2 ECHDC1 ECT2 EDC3 EDEM3 EED EFCAB10 EFCAB11 EFCAB12 EFCAB6 EFCAB7 EFHB EFHC1 EFHD2 EFL1 EFNA1 EFNA3 EFNA4 EFTUD2 EHD1 EID2B
EIF1 EIF1AD EIF2A EIF2B1 EIF2B2 EIF2S1 EIF2S2 EIF3A EIF3D EIF3I EIF3M EIF4A1 EIF4EBP3 EIF4ENIF1 EIF4G2 EIF4G3 EIF5 ELAPOR1 ELMOD2 ELOF1 ELP1 ELP3 EMC3 EMC4 EMC6
EMC7 EMC8 EML2 EML6 EMP1 EMSY ENC1 ENDOV ENKD1 ENKUR ENO4 ENOSF1 ENSA ENTPD5 ENTPD7 ENY2 EOLA1 EPB41L4B EPCAM EPN1 EPOR EPRS1 EPS8 ERCC1 ERCC6
EREG ERF ERG28 ERGIC3 ERI2 ERICH6 ERO1B ESR2 ESRP1 ESYT1 ETFBKMT ETFRF1 ETV1 EVI5L EWSR1 EXOSC1 EXOSC8 EXTL2 FAAH FAAP100 FAAP20 FAAP24 FABP3 FADS2 FAF1
FAF2 FAHD1 FAM110A FAM114A2 FAM120B FAM151B FAM161A FAM161B FAM167A FAM174A FAM182B FAM185A FAM187A FAM204A FAM219A FAM221B FAM222A FAM227A FAM227B FAM229B FAM234A FAM47E FAM76A FAM76B FAM81A
FAM86B1 FAM86C1P FAM8A1 FANCB FANCI FANK1 FARS2 FASN FASTKD2 FBF1 FBRS FBXL13 FBXL14 FBXL18 FBXL2 FBXO15 FBXO16 FBXO22 FBXO24 FBXO36 FBXO38 FBXW11 FBXW7 FBXW9 FCHO1
FDXACB1 FDXR FEM1A FEN1 FER FGF1 FHAD1 FHIP1B FHL1 FIBP FIG4 FKBP14 FKBP15 FKBP9 FKBPL FKRP FKTN FLACC1 FLAD1 FLYWCH2 FMN1 FNIP1 FNTB FOS FOSB
FOXA3 FOXJ1 FOXN2 FOXO6 FPGT FRG1 FRMD5 FRS2 FSD1L FSIP1 FTO FUBP1 FUZ FYN FZD1 FZR1 G3BP1 GABARAPL2 GALK2 GALNS GALNT10 GALNT3 GALT GANC GAPDH
GAR1 GART GAS7 GATAD2A GBF1 GCC2 GCHFR GCNT3 GDAP2 GDE1 GDF9 GDI2 GDPGP1 GEMIN6 GEMIN8 GET1 GET3 GET4 GFER GFM2 GFOD2 GGA1 GGCT GGCX GGPS1
GGT7 GIPC1 GIPC2 GLA GLB1L GLCE GLRX5 GLT8D1 GLYR1 GM2A GMPPB GNAI2 GNAZ GNB2 GNL1 GNL2 GNL3L GOLGA2 GOLGB1 GOLM2 GOLPH3L GOLT1B GON7 GORASP1 GOT1
GPA33 GPAT4 GPATCH2 GPATCH4 GPBP1L1 GPN1 GPNMB GPR107 GPR135 GPR137 GPR19 GPRC5A GPSM3 GRHL2 GRIK5 GRIPAP1 GRK6 GRWD1 GSK3A GSTK1 GSTO2 GSTZ1 GTF2E2 GTF2F1 GTF2H3
GTF3C1 GTPBP1 GTPBP10 GTPBP8 GUF1 GUSB GVQW3 GXYLT1 H2AC20 H2AC25 H2AX H2BC21 H3C1 HACL1 HAGH HAPSTR1 HAT1 HAUS2 HAUS5 HAUS6 HDGFL2 HECTD4 HEG1 HEMK2 HES2
HGS HIBCH HIC1 HIF3A HIGD2B HINFP HINT3 HM13 HMG20B HMGCR HMGCS1 HMGN2 HNF1A HNF4A HNRNPF HNRNPH2 HNRNPH3 HNRNPL HNRNPU HOXA6 HPCAL1 HPCAL4 HPS6 HPSE HRAS
HROB HS2ST1 HS3ST3B1 HSD11B1L HSD17B11 HSD17B12 HSDL1 HSP90AA1 HSP90B1 HSPA12A HSPA1A HSPA1B HSPA8 HSPB6 HSPBAP1 HSPBP1 HSPH1 HUS1 HUWE1 HYKK ICA1L ID1 ID2 IDH2 IDH3B
IDI1 IFIT1 IFRD2 IFT122 IFT140 IFT172 IFT20 IFT22 IFT38 IFT43 IFT52 IFT54 IFT56 IFT57 IFT70B IFT74 IFT80 IFT81 IFT88 IFTAP IGBP1 IGSF11 IGSF9 IK IL5
IL5RA ILF3 ING1 INKA2 INO80 INO80B INO80B-WBP1 INPP5B INTS2 INTS4 INTS8 INTU IP6K1 IP6K2 IPO11 IPO4 IPO8 IQANK1 IQCB1 IQCC IQCE IQCH IQCK IQUB IRAK1BP1
IRF6 IRGQ IRS2 ISCA1 ISCU ITFG1 ITFG2 ITGA5 ITGA7 ITGB3BP ITSN1 IZUMO4 JAG1 JAKMIP2 JKAMP JMJD1C JMJD8 JPT2 JUN JUND JUP KAT6A KAT6B KATNAL1 KATNB1
KATNBL1 KATNIP KBTBD4 KCNAB2 KCNH3 KCNIP2 KCTD10 KCTD16 KCTD17 KDM3A KDM4A KDM6B KEAP1 KHDRBS1 KHSRP KIAA0232 KIAA0319 KIAA0319L KIAA0753 KIAA0825 KIAA1217 KIAA1671 KIF14 KIF17 KIF18A
KIF18B KIF21A KIF23 KIF27 KIF3A KIF3B KIF6 KIF9 KIFAP3 KIFBP KIFC3 KLF10 KLF2 KLF4 KLF7 KLHDC1 KLHDC10 KLHDC9 KLHL18 KLHL22 KLHL23 KLHL28 KLHL7 KMT5A KMT5C
KNCN KNL1 KNOP1 KNTC1 KPNB1 KPTN KRIT1 KRT7 KRT8 KSR2 KTI12 L3HYPDH L3MBTL2 LANCL2 LAP3 LARS1 LBX2 LCA5 LCA5L LCORL LEKR1 LEMD3 LENG1 LENG8 LEO1
LETM2 LIAT1 LIG1 LIMA1 LIN54 LINS1 LMAN2L LMBRD1 LMLN LMNA LMNTD1 LMNTD2 LMO7 LMTK3 LOC112694756 LPCAT3 LPCAT4 LPIN2 LPXN LRBA LRCH4 LRGUK LRIF1 LRP11 LRP3
LRP6 LRPAP1 LRRC10B LRRC23 LRRC27 LRRC43 LRRC46 LRRC49 LRRC56 LRRC57 LRRC74B LRRIQ1 LRRIQ3 LRRK1 LRTOMT LRWD1 LSM5 LSM7 LSR LTBR LY75 LYPLA2 LYRM1 LYRM2 LYRM4
LYSMD3 LYST LZTFL1 LZTS3 MADCAM1 MAFA MAFG MAFK MAK MALSU1 MAN1B1 MANBAL MAP1A MAP2K1 MAP2K3 MAP3K11 MAP3K12 MAP3K14 MAP4 MAPK10 MAPK15 MAPK7 MAPKAPK3 MAPKBP1 MAPRE2
MAPRE3 MARCHF10 MARCHF2 MARCHF8 MARK3 MARVELD2 MATCAP2 MAZ MBD1 MBD4 MBLAC2 MBNL3 MCAT MCFD2 MCM2 MCM3 MCM5 MCM7 MCOLN1 MCRS1 MDH1 MDH1B MDM4 ME3 MEAF6
MEAK7 MED25 MED26 MED31 MED9 MEF2C MEST METRN METTL15 METTL25 METTL2B METTL4 METTL8 MFAP1 MFAP3 MFF MGAT1 MGAT3 MGST2 MIA3 MIB2 MICALL2 MICOS10 MICOS10-NBL1 MICOS13
MICU2 MID1IP1 MIER1 MIF MINDY1 MINDY4 MIPEP MIR9-1HG MIS18A MISP MKNK2 MKS1 MLEC MLF1 MMAB MNS1 MNT MOB3A MOCS3 MOK MORF4L2 MORN2 MORN3 MORN4 MORN5
MOSPD2 MOSPD3 MPC1 MPC2 MPZL3 MRNIP MRPL10 MRPL24 MRPL4 MRPL42 MRPL43 MRPL47 MRPL51 MRPL53 MRPS2 MRPS21 MRPS24 MRPS33 MRPS35 MS4A8 MSH5 MSH6 MSI1 MSL3 MSMO1
MST1R MT1F MTBP MTF1 MTFR2 MTHFD2L MTHFR MTHFS MTHFSD MTRES1 MTRNR2L1 MTTP MTX1 MUC1 MUL1 MUS81 MVB12A MVK MXD4 MYADM MYCBP MYG1 MYL12B MYL5 MYO15B
MYO5B MYPOP MZF1 MZT1 N4BP2L2 NAA20 NAA35 NAA38 NAA40 NACAD NAF1 NAGA NAGK NAP1L1 NAPEPLD NAT14 NAXD NBAS NBL1 NBR1 NCAPD2 NCAPD3 NCAPG NCBP2 NCBP2AS2
NCDN NCOA2 NCOA5 NCOR2 NCSTN NDC80 NDRG4 NDUFA2 NDUFA5 NDUFA8 NDUFB2 NDUFB5 NDUFB9 NDUFC1 NDUFS3 NDUFS5 NDUFV1 NDUFV2 NDUFV3 NECAP1 NEIL1 NEK1 NEK10 NEK11 NEK2
NEK4 NELFA NELFE NEMP1 NEO1 NET1 NEURL4 NFATC2IP NFIC NGDN NGRN NHP2 NICOL1 NIFK NIP7 NKAIN4 NKAP NKAPD1 NLRP14 NMD3 NME7 NME9 NOAZFP NOL6 NOP16
NPHP1 NPHP4 NPHS1 NPW NQO1 NR1D2 NR1H2 NR1H3 NR2C1 NR2F1 NR2F2 NR3C2 NR6A1 NRDE2 NRIP1 NRP2 NRSN2 NSDHL NSMF NT5C3A NUB1 NUBPL NUCB2 NUCLEOLIN NUDC
NUDCD1 NUDT2 NUDT22 NUDT3 NUDT9 NUMA1 NUMB NUP153 NUP155 NUP160 NUP214 NUP37 NUP42 NUP62CL NUP88 NUP98 NWD1 NXF1 NYAP1 OCC1 OCEL1 ODAD3 ODAD4 ODC1 ODF2
ODF2L OFD1 OGFOD2 OR2F1 OR7C1 ORAI2 ORAI3 ORC6 ORMDL2 OSCP1 OSR2 OTUB1 OTUD4 OTUD5 OTUD6B OVCA2 OXNAD1 P2RX6 P3H2 P4HA1 P4HA2 P4HTM PABPN1 PACRG PACRGL
PAIP2 PAK1IP1 PAK4 PANK2 PANO1 PAPOLA PARD6A PARG PARP10 PARP2 PARP8 PARPBP PARS2 PASK PBX3 PBX4 PC PCBP4 PCF11 PCGF1 PCLAF PCM1 PCNA PCNX3 PCNX4
PCSK4 PCYT1A PDAP1 PDCD2 PDCD6 PDCD6IP PDE2A PDE4A PDIA4 PDK2 PDXP PEA15 PEBP4 PEF1 PELI1 PER1 PES1 PEX11A PEX11G PEX16 PEX3 PEX5 PFDN5 PFKFB2 PFKFB4
PFKM PGAP1 PGAP2 PGAP4 PGBD3 PGBD4 PGD PGRMC2 PGS1 PHAF1 PHB1 PHC1 PHF12 PHF20 PHF5A PHF8 PHKB PHOSPHO2 PHPT1 PHTF1 PIBF1 PICK1 PIDD1 PIERCE1 PIERCE2
PIGA PIGB PIGBOS1 PIGC PIGF PIGG PIGQ PIGX PIH1D2 PIK3R2 PIK3R4 PIM1 PIM2 PIN1 PINX1 PIP4K2C PIP5K1B PIPOX PISD PITPNA PITPNM1 PKIG PKM PKP4 PLEC
PLEKHA8 PLEKHB1 PLEKHG5 PLIN5 PLOD3 PLXNB1 PMEL PMM2 PNISR PNKD PNKP PNMA1 PNMA8C PNP PNPLA8 PNPT1 POC1B POFUT2 POLA2 POLD2 POLD3 POLE3 POLI POLK POLL
POLM POLR1C POLR1F POLR1H POLR2F POLR2I POLR3D POLR3F POLR3G POLR3H POLRMT POMGNT2 POMT2 POP7 POR POU2F2 PPAN PPIE PPIL6 PPM1G PPM1J PPM1M PPME1 PPOX PPP1R11
PPP1R12C PPP1R15A PPP1R21 PPP1R36 PPP1R37 PPP1R3F PPP1R7 PPP2R1A PPP2R5B PPP5C PPT2 PRDM4 PRDM8 PREPL PRKAR1A PRKAR2B PRKCG PRKCI PRKCSH PRKD2 PRKN PRKRIP1 PRMT1 PRMT5 PROCA1
PROSER3 PRPF3 PRPF40B PRR13 PRR29 PRR3 PRRC1 PRRT1 PRRT2 PRUNE1 PSENEN PSMA1 PSMA3 PSMA5 PSMB5 PSMB6 PSMB7 PSMC3IP PSMD13 PSMD9 PSME3IP1 PSMF1 PSMG3 PSMG4 PSPH
PTCD1 PTCH1 PTDSS2 PTGES3L PTGR1 PTP4A2 PTPN1 PTPN13 PTPN21 PTPN4 PTPN6 PTRH1 PTRHD1 PUM1 PUS7 PWP1 PWWP2B PYM1 QARS1 QTRT1 QTRT2 RAB11A RAB11B RAB11FIP2 RAB11FIP4
RAB13 RAB23 RAB27A RAB28 RAB36 RAB3D RAB3IP RAB40B RAB4A RAB5B RABEPK RABGGTA RABL2A RABL2B RAD17 RAD23B RAD50 RAD52 RAD9A RAD9B RADX RAG2 RALB RALGAPA1 RANBP10
RANGAP1 RAP2A RAPGEFL1 RARA RARS1 RASAL2 RASGEF1B RASGRP3 RASSF7 RBBP6 RBKS RBM14 RBM15 RBM22 RBM23 RBM33 RBM34 RBM4 RBPJ RCAN3 RCCD1 RDH10 RECQL REEP6 REPIN1
RFC2 RFC5 RFFL RFLNA RFWD3 RFX1 RFX2 RFX3 RGL1 RHBDD2 RHBDD3 RHOA RHPN1 RIBC1 RIBC2 RIC1 RIC8A RIC8B RIIAD1 RILPL2 RIN1 RING1 RITA1 RLF RLIG1
RMDN3 RMND1 RMND5A RNASEH1 RND2 RNF111 RNF138 RNF139 RNF141 RNF20 RNF25 RNF32 RNF40 RNF43 RNF44 RNF5 RNF6 RNFT2 RNPS1 ROPN1L RP2 RPA3 RPAIN RPF2 RPGR
RPGRIP1L RPL18 RPL22L1 RPL23A RPL24 RPL27 RPL30 RPL34 RPL35A RPL36 RPL7 RPN1 RPP38 RPP40 RPRML RPS15 RPS15A RPS16 RPS17 RPS25 RPS26 RPS27A RPS27L RPS3 RPS5
RRAGA RREB1 RRP12 RSPH1 RSPH14 RSPH3 RSPH4A RSPRY1 RSRC2 RTF1 RTF2 RTL5 RTL6 RUFY1 RUFY2 RUNDC1 RUNDC3B RUVBL1 RWDD1 RXYLT1 S100A11 SACK1H SAMD4B SANBR SAP18
SAR1A SAR1B SARNP SART1 SART3 SAXO1 SAXO2 SAXO4 SAXO6 SCAMP2 SCAMP4 SCO2 SDCBP SDCCAG8 SDE2 SDHC SEC16A SEC22C SEC23B SEC61A2 SELENOF SELENOK SENP1 SENP2 SEPTIN5
SEPTIN9 SERF2 SERP1 SERTAD3 SESN2 SETD4 SF1 SF3A1 SF3B2 SF3B4 SF3B5 SFI1 SFPQ SFR1 SFXN2 SGSM2 SGTA SH2B1 SH2B2 SH2B3 SH3BGR SH3BGRL3 SHCBP1 SHOC2 SHQ1
SIAE SIGMAR1 SIK2 SIK3 SIPA1L1 SIRT3 SIX3 SKIC2 SKIC8 SLC11A2 SLC12A6 SLC12A9 SLC25A14 SLC25A19 SLC25A27 SLC25A28 SLC25A3 SLC25A32 SLC25A4 SLC25A46 SLC27A1 SLC27A3 SLC27A5 SLC2A11 SLC30A6
SLC30A7 SLC31A1 SLC35A1 SLC35A2 SLC35A5 SLC35B1 SLC35D4 SLC37A1 SLC38A6 SLC3A2 SLC43A2 SLC44A2 SLC4A2 SLC4A8 SLC52A3 SLC60A2 SLC61A1 SLC66A1 SLC9A1 SLF1 SMAD5 SMAP2 SMARCAD1 SMARCAL1 SMARCC1
SMC1A SMC1B SMC4 SMG7 SMIM14 SMKR1 SMPD2 SMPD3 SNAP23 SNAPC1 SNAPC3 SNAPC4 SNAPC5 SND1 SNRPF SNRPG SNTB2 SNUPN SNX13 SNX25 SOCS3 SOCS4 SON SORBS2 SORT1
SPA17 SPACA9 SPAG1 SPAG16 SPAG4 SPAG8 SPARC SPATA17 SPATA2 SPATA24 SPATA33 SPATA4 SPATA6 SPATA6L SPATA7 SPATS2L SPCS1 SPEF1 SPEF2 SPG21 SPG7 SPHK2 SPICE1 SPINT1 SPMAP2L
SPMIP6 SPNS1 SPPL2B SPRING SPTLC3 SQLE SREBF2 SREK1 SRFBP1 SRGAP1 SRM SRRM5 SRSF1 SRSF7 SSB SSBP2 SSBP4 SSRP1 SSX2IP ST13 ST3GAL2 STAM2 STARD4 STAT1 STK11IP
STK16 STK32C STK33 STK35 STK36 STK4 STK40 STOML2 STPG1 STPG2 STRADA STRN4 STX12 STX18 STX8 STXBP4 SUFU SUGT1 SULT1A1 SUN2 SUOX SUPT4H1 SUPT5H SURF1 SURF2
SVIL SWI5 SWSAP1 SWT1 SYBU SYCE2 SYF2 SYMPK SYN2 SYNCRIP SYNGAP1 SYS1 SYS1-DBNDD2 SYT12 SYT17 SYT5 SYVN1 TADA2B TAF10 TAF12 TAF13 TAF1B TAF1D TAF6 TAF6L
TAF9 TAMM41 TAOK2 TAPBP TAPBPL TASP1 TATDN1 TBC1D10A TBC1D16 TBC1D19 TBC1D32 TBCB TBCEL TBL2 TBPL1 TCF3 TCP11L2 TCTA TCTN1 TCTN2 TCTN3 TDP1 TDP2 TDRD10 TDRKH
TECPR2 TECR TEDC1 TENT5C TEX264 TEX9 TFEB TFG TFIP11 TGIF1 TGOLN2 THADA THAP10 THAP12 THAP2 THAP8 THBS1 THBS3 THNSL1 THOC1 THOP1 THSD4 THTPA TIAL1 TICAM2
TIGD4 TIMM10B TIMM21 TIMM23B TIMM50 TIMMDC1 TIPARP TIPE3 TIPIN TK1 TLCD1 TLCD3B TM7SF3 TM9SF1 TM9SF2 TM9SF4 TMCC3 TMED1 TMED10 TMED2 TMED5 TMED7 TMED8 TMEM101 TMEM107
TMEM121 TMEM139 TMEM141 TMEM169 TMEM170A TMEM179B TMEM186 TMEM205 TMEM209 TMEM218 TMEM222 TMEM231 TMEM232 TMEM234 TMEM242 TMEM248 TMEM250 TMEM258 TMEM267 TMEM43 TMEM45A TMEM52 TMEM53 TMEM62 TMEM67
TMEM69 TMEM8B TMEM9 TMEM91 TMEM95 TMF1 TMIGD1 TMTC3 TMX2 TMX4 TNFAIP1 TNFRSF19 TNKS TNNI3K TNPO1 TNPO3 TNRC6A TNS2 TOB1 TOB2 TOGARAM1 TOM1 TOM1L2 TOMM40 TOMM7
TOR2A TOR3A TOR4A TP53BP1 TP53RK TPCN1 TPGS1 TPM1 TPM3 TPPP3 TPRA1 TPRG1L TPST1 TRA2B TRAF4 TRAJ11 TRAK1 TRAPPC11 TRAPPC2 TRAPPC2B TRAPPC2L TRAPPC4 TRDMT1 TRERF1 TREX1
TRIM2 TRIM29 TRIM36 TRIM37 TRIM39 TRIM41 TRIO TRIP12 TRIP4 TRIQK TRIT1 TRMO TRMT10A TRMT10C TRMT11 TRMT1L TRMT5 TRMT61A TRMU TRPT1 TRUB2 TSC22D1 TSEN2 TSGA10 TSLIG2
TSLIG3C TSN TSNAXIP1 TSPAN1 TSPAN19 TSPAN3 TSPAN33 TSPYL1 TSPYL4 TSR1 TSSC4 TSTD1 TTC1 TTC12 TTC16 TTC21A TTC23L TTC29 TTC5 TTC7A TTC8 TTF1 TTLL1 TTLL11 TTLL13
TTLL4 TTLL5 TTLL6 TTLL7 TTLL9 TUB TUBB4B TUBD1 TUBE1 TUBGCP4 TUFM TULP3 TUSC2 TWNK TXLNA TXNDC17 TXNDC9 TXNIP TXNL1 TXNRD1 TYW2 U2AF1L4 U2AF2 U2SURP UBA5
UBB UBC UBE2D3 UBE2H UBE2K UBE2M UBE2N UBE2O UBE2Q2 UBE2S UBE2Z UBE3B UBE4B UBFD1 UBL3 UBLCP1 UBN1 UBN2 UBR5 UBR7 UBXN10 UBXN11 UBXN2B UBXN6 UFM1
UFSP2 UHRF1 ULBP1 ULK4 UMAD1 UNC45A UQCC6 UQCRQ USP2 USP21 USP30 USP32 USP42 USP43 USP54 USP6NL UTP15 UTP20 UTRN UVRAG UVSSA VAMP1 VAPA VAT1 VCF2
VCPKMT VDAC3 VDR VILL VIRMA VPS13A VPS13C VPS26B VPS26C VPS29 VPS33A VPS35 VPS37D VPS4B VPS53 VRK3 VTA1 VWA3B VWA5B2 VWA7 WASHC4 WBP1 WDHD1 WDPCP WDR13
WDR17 WDR19 WDR20 WDR27 WDR31 WDR35 WDR37 WDR38 WDR4 WDR41 WDR45B WDR47 WDR54 WDR59 WDR62 WDR7 WDR73 WDR81 WDR90 WDR93 WDTC1 WFDC3 WHR1 WHRN WIPF2
WIZ WRAP53 WRNIP1 WWOX XPA XPNPEP3 XPR1 XRCC1 XRN2 YARS2 YBX3 YIPF3 YIPF5 YIPF7 YJU2B YOD1 YPEL2 YTHDF3 YWHAE YWHAQ YWHAZ ZBBX ZBTB40 ZBTB45 ZBTB48
ZBTB9 ZC2HC1A ZC2HC1C ZC3H10 ZC3H3 ZC3H4 ZCCHC8 ZDHHC1 ZDHHC16 ZDHHC23 ZDHHC5 ZEB1 ZER1 ZFAND1 ZFAND2B ZFAND4 ZFAT ZFC3H1 ZFP36L2 ZFP69B ZFP90 ZFP91 ZFP91-CNTF ZFYVE26 ZFYVE28
ZMAT2 ZMYND10 ZNF106 ZNF165 ZNF184 ZNF19 ZNF214 ZNF217 ZNF24 ZNF260 ZNF287 ZNF3 ZNF324 ZNF324B ZNF354A ZNF396 ZNF398 ZNF410 ZNF440 ZNF443 ZNF444 ZNF446 ZNF473 ZNF487 ZNF490
ZNF497 ZNF561 ZNF57 ZNF574 ZNF576 ZNF584 ZNF594 ZNF598 ZNF607 ZNF623 ZNF624 ZNF627 ZNF629 ZNF653 ZNF654 ZNF664 ZNF709 ZNF713 ZNF721 ZNF76 ZNF764 ZNF768 ZNF774 ZNF775 ZNF776
ZNF787 ZNF791 ZNF805 ZNF837 ZNF84 ZNF843 ZNF862 ZNG1B ZNHIT1 ZNHIT2 ZNRD2 ZNRF1 ZP1 ZPR1 ZSCAN29 ZSCAN5A ZSWIM1 ZSWIM3 ZSWIM4 ZSWIM9 ZZEF1
